territorial aggressive behavior
Mus musculus, Gene Ontology annotations

Aggressive behavior performed in defence of a fixed area against intruders, typically conspecifics.

Identifier: GO:0002124
Synonyms: territorial aggression
Parent terms: is a aggressive behavior
Aspect: biological process
Evidence codes: IMP mutant phenotype

Genes annotated directly (2):
- Nlgn4l (neuroligin 4-like): involved in, IMP PMID:18227507
- Trpc2 (transient receptor potential cation channel, subfamily C, member 2): acts upstream of or within, IMP PMID:11972034; IMP PMID:17676034
